Organism: Rattus norvegicus
Source: Rat Genome Database disease ontology annotations (part 2 of 2)
Evidence codes: IDA direct assay; IEP expression pattern; ISO sequence orthology; ISS sequence or structural similarity

Genes annotated directly: ISO from ClinVar, continued:
Llph, Arhgap15, Qtrt2, Metap2, Bag5, Tpm3, Sec61a2, Dars2, Ubxn7, Col5a1, Tsen54, Frg1, Sema5b, Klf7, Bsnd, Skic3, Ppp2ca, Cdk2, Slc4a7, Ddx55, Utp18, Mkln1, 4930474N05Rikl, Rad51b, Phf21a,
Aplp1, Rsrp1, Tjp3, Kel, Pyroxd2, Itprip, Rtn4ip1, Plcb4, Rab12, Kif16b, Gas7, Ccdc146, Clcn4, Nat10, Fbxl20, Myo1f, Ptpn14, Me2, Mfsd11, Kcnk13, Bsg, Nek3, Cgrrf1, Macrod2, Rmdn3,
Ezh1, Bcr, Cux1, Grip1, Cpne7, Cmip, Soat1, Abca6, Ctc1, Dnal1, Mtbp, Lrrc34, Mms19, Tfdp1, Atp8b4, Jam2, Gtf3c1, Treml4, Dctn2, Hdac4, Ubr3, Slc23a1, Tmem186, Aknad1, Slc12a8,
Zfp707, Drosha, Sit1, Elovl6, Ppp1r2, Phf20l1, Gnb5, Entpd2, Cnbp, Cep170b, Ptgdr2, Gpatch11, Crtc3, Msl2, Prpf3, Adam17, Zfp385c, Dtwd1, Lamtor5, Polr1a, Pbx4, Ippk, Mrc2, Ica1l, Ash1l,
Mbd4, Lyrm1, Slc12a2, Rc3h1, Setd1a, Gngt2, Wasl, Zp2, Zbtb18, Mrps30, Txnrd1, Ipo5, Acss1, Fip1l1, Atp8b1, Smim35, Pik3cb, Colec11, Lrig2, Pan3, Hsph1, Spred3, Atp2b1, Bpifc, Ehbp1l1,
Amotl1, Slc39a8, S1pr3, Rpl36, Bltp2, Itgb6, Bbx, Gmeb1, Nsmaf, Dctn4, Tmtc3, Iqgap3, Cfap263, Slc4a11, Pidd1, Dera, Plekhm3, G2, Nek8, Ift54, Lrrc1, Engase, Wdr62, Fam162a, Pabpc4l,
Slc12a4, Ripk2, Wipi2, Tmem19, Snx16, Bzw1, Mrpl58, Lgals8, Zfand4, Mynn, Wapl, Phf1, Arfgap2, Stk17b, Rem2, Zfp608, Acaca, Srrm1, Arl5b, Ttc21b, Polr1d, Malt1, Map4k1, Marchf9, Polg,
Sfmbt1, Ankdd1b, Snx5, Rps8, Ppih, Lyrm7, Nnt, RT1-DOb, Tdrd3, Eif3e, Lamc1, Atp5mj-ps1, Unc13a, Rxylt1, Dnajc3, Prss36, Itfg1, Rps6ka2, Csgalnact1, Pml, Soat2, Kcnq1, Arid4b, Faap100, Mgat4a,
Arpc2, Mpo, Otoa, Mbip, Rps16, Unc50, Hcls1, Zfp764l1, Tph2, Il18, Lrp1, Usp9x, Gtpbp2, Zfp316, Psen1, Spatc1l, Mdh2, Panx1, Zfand3, Rngtt, Iqgap1, Eloa, Fignl1, Tbc1d5, Mark3,
Dnaja3, Ppfibp1, Slc9b2, Vwa3a, Rock1, Radil, Myo18b, Smc6, Vps8, Mapkbp1, Clcn6, Unk, Scai, Lrrfip2, Tnks, Tmtc2, Sel1l2, Flna, Itk, Fam20a, Katnal1, Spmip4, Hspa9, Ankrd28, Slc24a4,
Dbf4b, Sycp2l, Arhgef40, Myo5c, Slc39a9, Tbc1d32, Il7r, Pde8b, Sf3a3, Dmxl1, Rbms3, Fyttd1, Ncaph2, Ssrp1, Lig3, Ankib1, Best1, Ect2l, Osbpl1a, Yipf1, Sec11a, Xpnpep2, Abhd18, C10h17orf75, Rbm5,
Lrp1b, Pip4p2, Pum1, Tbl1x, Lmo7, C8g, Gorasp1, Syce1l, Osbpl3, Lrp6, Fam98b, Vdr, Hs1bp3, Pip4k2c, Miga2, Cndp2, Dock3, Metap1d, Setd9-ps1, Usp40, Clec4d, Gpa33, Gad1, Smarca2, Cacna1a,
Tob2, C17h9orf153, Tmf1, Orc4, Rad51, C20h6orf89, She, Zbtb41, Ccdc159, Tlr5, Rcbtb2, Tbc1d30, Atxn2l, Acsl1, Taf1a, Mpdz, Cfap65, Trim33, Kin, Dcakd, Cpap, Mgst1, Kif2c, Eif4e, Micall2,
Fxr1, Tex9, Prdm2, Smarca5, Kif3c, Heatr5a, Dnttip1, Ncbp1, Ada, Nrp2, Zswim4, Cercam, Hdc, Ppp4r3b, Eif2ak2, Sec23ip, Ubr2, Snx22, C20h21orf58, Rpgrip1l, Golga4, Casc3, Orc3, Gan, Prim2,
Spmip8, Ube2w, Baz2a, Tmem190, Ero1a, Mrpl10, Ilkap, Ephb6, Parp4, Arid2, Ppa2, Ppp1r9a, Zfp143, Brip1, Bmp2k, Erich6, Capn15, Pik3r5, Gga3, Atp2c1, Grid2, Tmem86a, Tm9sf1, Cdh13, Slc9a7,
Lzts1, Tmem94, Iqcn, Adam32, Nr1i2, Acvr1c, Tceanc, Apaf1, Rxfp2, Stk32b, Emx2os, Lrp3, Hsd17b13, Edil3, Lmln, Aadat, Fbxl18, Ints1, Tf, Slc67a2, Mrpl9, Vps18, Zfp263, Prkd3, C2cd5,
C10h1orf35, Vps13d, Cenpq, Cimap2, Slc66a1, Stom, Foxred1, Cep97, Psmb4, Poglut1, Flywch2, Cdcp1, R3hdm4, Qtrt1, Ints15, Kcnh5, Scarb2, Prrc2c, Coa6, Pigb, Stam2, Alkal1, Tigar, Grk4, Steap4,
Mis18a, Farp2, Tchp, Ern1, Nipa2, Snx2, Mical3, Arhgap33, Trip6, Tmprss15, Gps1, Sirt3, Efhd2, Thsd1, Basp1, Ccnb1ip1, Sf1, Mtcl2, Ptbp2, Gpd2, Adgrv1, Nrg1, Lcp2, Crocc, Ppl,
Entpd4, Pick1, Hck, Dnajb6, Zfp518a, Acvr2a, Atp5mj, Slc22a15, Gucd1, Espnl, Ficd, Gpld1, Tab3, Traf2, Cd59b, Sirt4, Ccl17, Map3k14, Brox, Slc26a6, Tnfsf13b, Dcxr, Klrb1, Banf1, Hykk,
Endov, Stt3a, Sytl1, Fbl, Hipk1, Ptbp1, Gpr143, Fam114a1, Tbx19, Cyp20a1, Zfp354c, Sap30bp, Ndufs1, Eif4enif1, Dnajc10, Ptpdc1, Coa8, Gtpbp10, Mre11, Senp2, Pds5a, Sf3b2, Tmem14a, Bpifb4, Ralgps1,
Klhl2, Fam13a, Kat6b, Apex1, Mknk2, Alyref, Gpc3, Osbpl5, Dgka, Trim25, Gnb4, Edaradd, Aim2, Zfp831, Suv39h2, Aldh3b1, Armc8, Mthfsd, Polk, Rnf216, Cask, Abhd12b, Usp53, Spef2, Csad,
Hnrnpm, Foxj3, Ndufa1, Zfp362, Sema7a, Mphosph9, Sh3glb2, Abhd1, Entpd6, Smarcc1, Klc2, Wdr45b, Bptf, Sdk2, Usp38, Msn, Ncoa5, Preb, Ric1, Gmpr, Nsun7, Wbp2nl, Zyg11a, Orc2, Mctp2,
Kcnh8, Alpk1, Hmgcll1, Ube3b, Antxr2, Mfge8, Tarbp1, Adam19, Dgkb, Map3k3, Pdrg1, Snph, Dgkd, Zfp638, Exoc2, Gatad2b, Il17ra, Abcb4, Birc3, Papln, Gfm1, Hivep3, Uaca, Parp14, Caps2,
Snrnp40, Plekhg6, Baz2b, Spast, Bcl9, Ptpn9, Gcsh, Spire1, Arhgap26, Frmd8, Mrpl33, Tbc1d31, Csnk1a1, Polr3f, Akap8l, Pop4, Nfatc2, Abhd2, Adpgk, Asb13, Gnl3, Ube2c, Supt6h, Esyt2, Acox2,
Loxhd1, Ubn2, Mr1, Rimbp2, Slc68a1, Cit, Hadhb, Lrrc39, Usp46, Slc23a2, Synrg, P2rx4, Arhgap4, Alg5, Emid1, Actr3, Erbb2, Cast, Akap13, Gnb2, Ccdc3, Spats2, Tmco1, Ogfrl1, Abcb10,
Pikfyve, Ptpn18, Dhx37, Arhgap25, Opalin, Dhx34, Tlk2, Ddx6, Nlrc5, Btbd8, Ankfy1, Has2, Rbsn, Rnf38, Trim26, Rad54l, Naa25, Dync1h1, Fgd1, Ahctf1, Asic4, Ptpre, Pus7, Mettl17, Rab11fip2,
Itgb1, Rapgef1, Dnah14, Tnfsf4, Ppp2r3a, Pcnx3, Prrg2, Prss54, Inppl1, Csrp1, Tsen2, Rps6kl1, Cd22, Prkcsh, Ddx54, Ppif, Hspa14, Tmem161b, Ero1b, Sesn2, Pbrm1, Uba7, Ppm1g, Zdhhc17, Slco4c1,
Kif5b, Xrra1, Zfp266, Mylk4, Man2b2, Trak2, Katnb1, Glod4, Atf1, Sft2d1, Lta4h, Rapgef6, Ccdc14, Wsb1, Mbtd1, Bend2, Ep300, Usp3, Fras1, Bud13, Cited2, Pms1, Wwtr1, Mctp1, Atf7ip,
Zfp618, Stambp, Hpgds, Ptprj, Muc1, Dnajb14, Rhobtb1, Ube3c, Plekha5, Rnf149, Sclt1, Luzp2, Cnih4, Sybu, Med13, Cyp11b3, Fcgr3a, Ercc6l2, Sar1b, Phb1, Ap3m2, Selenoi, Ncoa7, Hmg20a, Dzip3,
Trpm2, Mthfd2, Rab18, Ccdc61, Chaf1b, Vezt, Zbtb39, Cdc5l, Nhlrc2, Gart, Ccdc126, Ptprs, Hectd4, Uap1l1, Ccdc141, Saxo4, Zfp445, Ap3s1, Triml1, Cln3, Edem3, Ube2i, Txn2, Arhgap21, Cep135,
Cog5, Ccnjl, Tgm1, Snx11, Acadm, Mdc1, Terb1, Ap1s2, Eif1b, Gemin2, Ccdc102a, Ccdc18, Wdfy1, Dynlt3, Lrguk, Sidt1, Ube4b, Chmp2b, Hif1an, Sar1a, Senp6, Hmcn1, Otogl, Cdkl5, Usp1,
Slc25a12, Ccdc22, Ubap2l, Fam184a, Srcap, Papss1, Wdr90, Lrch3, Tsr1, Trim41, Ddx5, Uhmk1, Hip1, Saxo2, Man2a1, Raver2, Asb2, Ppcdc, Dph2, Cdk8, Csnk1g1, Eif3b, Tcf12, Mcm5, Utp20,
Lats1, Spcs3, Pls1, Ints14, Rhbdl3, Lrif1, Enpp2, Rxra, Secisbp2, Dhx57, Tceanc2, Ttpal, Abca7, Gng7, Itm2c, Fbxo41, Ap2a1, Pcsk5, Nosip, Ypel1, Atp23, Pstpip2, Gnat2, Slc35c1, Pde3b,
Dock5, Slc25a36, Nln, Nfs1, Cbx5, Heatr1, Hnrnpdl, Ppp6r3, Rspo4, Pcmt1, Dnah12, Mical2, Nrxn1, Ythdc2, Chm, Ankrd52, Tfap2e, Thumpd2, Dnaja2, Ppard, Kremen1, Macf1, Auh, Serpinb6a, Slc1a4,
Srsf3, Cluh, Psmd4, RT1-Ba, Nbn, Ubxn8, Gtf2h1, Mtfmt, Qtgal, Psme4, Ogfod3, Kifap3, Chga, Ptar1, Kdm2b, Mtor, Abcf1, Mllt3, Dnah17, Nme9, Slc43a3, Dhdh, Exoc1, Als2, Pex13,
N4bp2, Aars1, Il1rapl1, Ccdc73, Mterf1, Snd1, Myo1e, Shq1, Fbxo44, Ska3, Mrpl46, Nrip3, Gsap, Wdr19, Fundc1, Sh3tc1, Bco2, Iqgap2, Nrsn2, Chd7, Myo5b, Thrap3, Sh3d19, Arrdc4, Cfap20dc,
Rasal3, Jakmip1, Casq2, Ints3, Wdr17, Plagl2, Polr3b, Irf3, Pwwp3a, Araf, Nhlrc3, Ints2, Cfap58, Wdfy4, Tpk1, Fnbp1, Tmem50b, Myo18a, Slc71a1, Fancl, Wdr43, Gbf1, Plscr4, C1h10orf143, Ssbp2,
Sp4, Pus7l, Zfp330, Poc5, Fkbp15, Muc6, Pex16, Naa11, Slc33a1, Ifngr1, Xrcc1, Smarcal1, Otog, Top1mt, Pdgfc, Tacc3, Zfp111, Pde8a, Tbkbp1, Mtap, Tln1, Sin3b, Pcsk4, Npl, Slc16a7,
Tmx1, Snx18, Incenp, Lrpprc, Siral1, Zmpste24, Dapp1, Kirrel2, Ppp2r1b, Camkmt, Morc1, Slx4, Usp37, Adss2, Plcl1, Zfp9, Ca14, Efcab12, Rarb, Arrb1, Col25a1, Satb1, Slc25a5, Glul, Mrps5,
Ythdc1, Glipr2, Dnph1, Myo16, Tmem120a, Ash2l, Wdr12, Nanog, Zbtb44, Cul1, Hip1r, Efcc1, U2surp, Dzip1, Sf3b3, Aco1, Chd5, Ulk1, Entr1, Lrrc14b, Kif15, Map3k1, Cct8, Cx3cr1, Cybrd1,
Mast4, Ddah1, Cbs, Rexo5, Qsox1, Hacl1, Sema5a, Pds5b, C18h18orf54, Sall4, Cenpi, Clip2, Bend3, Sez6, Zc3h7b, Scaf11, Mbnl1, Rapgef2, Arid5b, Sp140, Zmat1, Pcnx1, Timmdc1, Calcr, Ctnna3,
Parg, Nadsyn1, Cacna1c, Hoxa1, Ksr1, Igf2r, Pisd, Nol6, Chd9, Frey1, Fancm, Hycc1, Per1, Dcaf11, Noc2l, Ebag9, Pram1, Tm9sf3, Rad21, Dync2i1, Socs3, Slc49a3, Snx6, Dusp16, Ccdc93,
Zmynd8, Plcb2, Ecpas, Gnptab, Aff3, Cdc37l1, Klrc1, Alg11, Lrrc28, Ppfia1, Apba2, Prss57, Marchf6, Gtpbp4, Prps2, Slco3a1, Fbxo33, Ndufaf5, Tm7sf3, Prps1, Il12rb2, Fermt1, Mapkap1, Wwox, C4h3orf22,
Golga2, Gcdh, Dip2a, Zfp658, Cerk, Haus1, Gpatch2l, Hectd1, Rps3a, Sult4a1, Ankh, Mrpl13, Col11a2, Cltrn, Mypn, Adarb1, Mios, Cpz, Rnf19a, Asah1, Strap, Sec13, Tmem33, Ext2, Arid1b,
Aph1a, Poli, Myo3a, Qrich2, Mmp21, Dnase2b, Napg, Hmbox1, Usp31, Ptprm, Acss3, Pacc1, Brd8, P4ha1, Scfd2, Nfx1, Septin2, Lcp1, Hdac9, C15h8orf74, Hbp1, Clec7a, Appl1, Myo9a, Plaur,
Cnot2, Zfp541, Timm44, Spib, Fbxo28, Bdh2, Tgfbrap1, Arhgef6, Taok1, Zdhhc5, Maco1, Snx27, Slc38a6, Adgrd1, Glra3, Cfap46, Tagln, Fbxl2, Rpl3l, Vbp1, Hes7, Tbk1, Pld1, Cept1, Loxl2,
Noct, Dele1, Npat, Pnisr, Ephb2, Zfp422, Ptpn4, Fbxo11, Cdkal1, Bmpr2, Atg16l1, Nup210l, Iars1, Mier1, Pdxdc1, Elmo1, Hccs, Lypd6b, Cyb5r3, Pgam5, Cnot4, Kif13a, Nek10, Rmi1, Triqk,
Irgq, Chd2, Mark2, Dnajc16, Plekhg4, Ahi1, Ccdc7b, Lca5, Nckap5, Plekha1, Clcn3, Septin6, Tnxb, Metap1, Utp6, Nol10, Scn5a, Dcdc1-ps1, Aff1, Ralgps2, Smg9, Vsig10, Grk3, Siae, Nubpl,
Nsd2, Cltc, Ric3, Atp6v1c1, Dnm1l, Smyd5, Smurf2, Dock4, Enam, Fnbp4, Ugcg, Pik3r6, Cacng1, Rnf168, Ceacam15, Syt17, Zfp628, Xpa, Eif3k, Lyzl6, Morc3, Cd68, Ipmk, Foxn2, Mknk1,
Rap1gap2, Ca11, Ankrd27, Tnfaip8, Inpp5b, Acadsb, Gtf2h3, Sh3tc2, Atp5f1a, Dr1, Bmp5, Nt5m, Uba52, Pcnx4, Fam204a, Krr1, Sat1, Prr14l, Cpeb3, Ankrd13d, Cnot10, Ift43, Ptpn12, Zgrf1, Dtwd2,
Rmnd1, Gabrb2, Rpl3, Rimkla, Thsd7a, Mettl16, Cab39l, Asb7, Wdr73, Faah, Kif17, Kif23, Sorbs2, Recql5, Ccdc28a, Nme7, Fbxo7, Smim12, Ralgapa2, Snx24, Ehhadh, Cip2a, Nuf2, Ifi44l, Rap1b,
Nsun6, Relt, Pwp1, Rig1, Ino80d, Aqr, Cd2ap, Smarce1, Pkn1, Tbc1d1, Oscp1, Hyou1, Vnn1, Btbd7, Loxl4, Polr3e, Cd99l2, Utp25, Twsg1, Msi2, Relch, Prrc2a, Wdr44, Dgat2, Kcnj2,
Rpsa, Tmem43, Robo3, Armh3, Hyal3, Spata21, Adgra3, Nup153, Cct2, Tmc6, Pde4c, Rmdn1, Prcc, Adamts13, Rps2, Ube4a, Kpna1, Tspan14, Ldhd, Nmd3, Zfp280d, Cfap52, RT1-M3-1, Pcnx2, Pak2,
Cryba1, Parpbp, Alox5, Acrbp, Grk2, Mtf1, Oard1, Polrmt, Cfap251, Srek1, Mme, Topaz1, Phaf1, Slc9d1, Dock9, Sema6a, Kiaa0586, Ankar, Rad54b, Nap1l1, Crygs, Snrpe, Mybbp1a, Tdrkh, Abo,
Elmod2, Ncapd3, Parp11, Ccdc6, Gabpb1, Atxn10, Anks1b, Pofut3, Nup35, Acsl5, Sptbn2, Stx17, Pde4d, Mfng, Kat2b, Dnajc27, Etv5, Mtmr2, Clec16a, Dcun1d3, Gpcpd1, Impg2, Zpbp, Nsd3, Odf2,
Stk11ip, Exoc3, Ccl22, Ranbp9, Ano8, Rps12, Mcf2, Slc38a4, Usp47, Rab28, Arsg, Nelfcd, Hipk2, Fkbp9, Ddx46, Nalcn, Sorbs1, Zmat3, Bicral, Nucks1, Vav3, Lin7c, Plekha6, Mta1, Rest,
Cpsf2, Zswim6, Epha4, Dynlt5, Cd96, B3gnt7, Rims1, Pald1, Tenm4, Sh3bp4, Mrs2, Clnk, Safb2, Borcs5, Fcho1, Ttc17, Tle5, Fzd6, Scaf8, Lancl2, Itgax, Saxo6, Tsc22d2, Spdl1, Ola1,
C11h21orf91, Nhsl1, Stx12, Fbxo9, Xpnpep3, Plekhb1, Ift20, Smpd2, Mamdc4, Rsad2, Myh13, Gigyf2, Grcc10, Esr2, Drc8, Cdc27, Nsmce2, Thumpd3, Cdh17, Btaf1, Irag2, Gstm5, Tst, Ica1, Armc9,
Arl1, Thop1, Ppp2r1a, Fzd3, Pabir2, Eif5, Dhrs9, Birc6, Bles03, Thpol1, Stil, Dcaf16, Akap4, Ecd, Zzef1, Ackr2, Dcaf8, Xrcc6, Atp10a, Gmpr2, Myt1, Add3, Fkbp5, Ndufaf7, Hnrnpul1,
Rars1, Dbf4, Brap, Stag3, Casp9, Map2k5, Alox15b, Xpo1, Vps39, Cenpl, Prmt3, Tmem209, Fer, Tmem164, Rbms2, Pdhx, Mtrex, Togaram1, Vma21, Ints12, Park7, Osbpl8, Atp13a3, Stk38l, Inf2,
Ankrd55, Dusp12, Sntb1, Gpbp1, Lekr1, Hrh4, Atad2, Rgs3, Vamp4, Tnrc6c, Pdia2, Pdp1, Ago4, Ndst1, Tasor, Ccnl2, Hephl1, Nuggc, Cacul1, Emsy, Prmt7, Larp1b, Ldaf1, Pld3, Aacs,
Arhgap1, Srgap1, Ppp1r12b, Cd55, Zbbx, Tra2a, Pla2g15, Tafa2, Dnah3, Sfxn5, Zfp790, Tmem45b, G6pc1, Rcn3, Gpam, Wscd1, Acsl3, Mgat1, A4gnt, Sox13, Prkd2, Wbp11, Tpp2, Pou2f1, Akna,
Dnaja4, Il5ra, Fanci, Slc8a3, Alg12, Hemgn, Muc5b, Marchf8, Rab27b, Klhl13, Ubash3a, Slc9a8, Nlrp9, Ccng1, Hnrnpl, Cdkn2c, Dok3, Fnip1, Tc2n, Mbtps2, Zbtb37, Cd200r1, Map3k21, St3gal4, Gadd45a,
Dsc2, Pde6b, Rfx8, Arhgef11, C10h17orf99, Ube2q2, Anks4b, Kmt5a, Depdc1, Tfpt, Rufy2, Rictor, Zfp512b, Kitlg, Ppm1a, Zc3h18, Pbk, Camk4, Oprm1, Tet1, Ltn1, Xpo7, Dock10, Alkbh1, Tomm40,
Smtn, Pcyt2, Ttll4, Samsn1, Tstd3, Lef1, Phc2, Rnmt, Scaf4, Sptan1, Narf, Aldh1l2, Mindy1, Lama3, Fndc11, Dph3, Spred1, Ikzf2, Wfdc9, Lrpap1, Mrps10, Swt1, Smyd4, Ccdc188, Suclg1,
Rasa3, Cadm2, Mtmr12, Mindy3, Cd300a, Arhgap44, Ank2, Man1a1, Fxr2, Spn, Plekha2, Kcnc3, Usp48, Cabin1, Mfsd4b2, Myocd, Fktn, Cdh23, C17h5orf24, Nfkbiz, Cul5, Tnik, Osbpl9, Ttc8, Etfrf1,
Txlnb, Spam1, Ptch1, Med23, Rreb1, Map4k3, Il2rb, Mrps35, Masp1, Ppargc1b, Slc26a9, Atp7a, Tkt, Usp9y, Ap3b1, Rc3h2, Lamtor3, Ston2, Flnb, Ccdc171, Rbl1, Tent2, Krt77, Gdpd5, Heatr3,
Klhl3, Ift38, Spmap2l, Adipor2, Cul7, Paxip1, Micu2, Itln1, Drc5, Tmed10, Sptlc2, Elp1, Peli2, Slc1a5, Lgals12, Bod1l1, Ift25, Brs3, Haus2, 6430548M08Rikl, E2f5, Eif4a2, Pten, Col17a1, Prpf4b,
Dmtn, Ehmt1, Doc2b, Ctdnep1, Heatr5b, Arpp21, Rasa2, Hdac2, Arb2a, Slc25a44, Anapc4, Zswim8, Ces2h, Mef2d, Dnajc1, Slc38a9, Polr2b, P2rx7, Vwc2, C5h1orf159, Sectm1a, Ngdn, Ppat, Colq, Htt,
Spata13, Psma7, E2f1, Trpm7, Krit1, Crnkl1, Trpa1, Iqsec3, Smad4, Airim, Nbeal2, Clec12a, Troap, Mybl1, Col19a1, Mboat7, Vwa8, Tmem144, Ostf1, Klrg2, Rragd, RT1-DMb, Vrk1, Tcf4, Mmgt1,
Amz1, Pdk1, Carmil1, Tubg1, Dennd3, Ttk, Sec16a, Rbbp4, Xirp2, Nod1, Dock11, Ddx21, Serhl2, Kcne3, Abra, Ptafr, Ccdc174, Tor2a, Usp12, Tmprss11a, Pde4a, Riok2, Rabgap1l, Exosc8, Nif3l1,
Wdfy3, Mast2, Pgpep1, Peli1, Snx1, Tprg1, Clec9a, Firrm, Gstcd, Myo1c, Marf1, Pard3b, Lrrc46, Brd9, Nme8, Kif21b, Degs1, S100z, Fcer1g, Kctd10, Dbr1, Polr1c, Mat2b, Satb2, Cenpf,
Ttc12, Cep83, Oxnad1, Oga, Stx7, Mcc, Parp1, Gfm2, Sqle, Ttc24, Lin28a, Fam110b, Fam13b, Atxn1l, Cmbl, Vill, Ddx1, Mtmr3, Kbtbd12, Alg13, Cox14, Vti1a, Mrps9, Taf1d, Asap1,
Gmcl1, Ncor1, Rad51ap1, Gp6, Umps, Bmal1, Usp30, Znf740, Mcm3, Stard9, Nudt16l1, Sytl3, Rbm3, Evi5, Cdc6, Efr3a, Dcp1a, Pdcd4, Mettl4, Slc25a13, Csmd3, Cdk14, Anpep, Tox, Efl1,
Nfat5, Slc35b4, Igsf9b, Smarca4, Gnl3l, Babam1, Rad9b, Cybb, Irf2, Cmas, Nek9, Rtca, Scamp1, Osgin2, Dync1li1, Ppig, Il1r2, Prkar1b, Nbas, Ubac2, Pkib, Rfc4, Maz, Ccr6, Gabra4,
Cnot1, Zbtb14, Ppp3cc, Smarcc2, Aph1b, Ryr1, Pde11a, Ppara, Phf2, Itih4, Ltap1, Psap, Chrna10, Ppp2r2a, Rpn1, Pphln1, Cul9, Jakmip3, Rcc2, Hexd, Mln, Phlpp1, Trim46, Afmid, Svip,
4933427D14Rikl, Epcam, Trub1, Pwp2, Laptm4a, Pou2f3, Cep112, Slc37a2, Sipa1, RT1-A2, Prkca, St18, Tmem38b, Mcrip2, Tmem39a, Slc4a8, Lamp3, Adam22, Cpne9, Eif3f, Acox1, Fry, Nol8, Shc3, Mtfr2,
Klhl24, Erlin1, Rasgef1a, Itpk1, Capzb, Nup62cl, Abcc1, Pla2g2f, Plod1, Pik3c2a, Rlim, Hipk3, Aldh5a1, Phf14, Susd2, Lat, Mettl23, Cblb, Usp10, Mrpl28, Tmc8, Mtmr14, Faxc, Rab22a, Arnt2,
Themis, Meis1, Ppip5k2, Canx, Atad5, Zfp12, Mrps11, Arf1, Zbtb20, Tnrc6a, Drc7, Camta2, Prnp, Zfp260, Nbeal1, Dnase1, Brd3, Lsm8, Adi1, Cdk5, Khdrbs1, Bid, Ptcd3, Arhgap22, Uck2,
Tekt3, Tti1, Mpv17l2, Stam, Ostm1, Sik3, Gna13, Tmem63c, Tfrc, Nexn, Sos2, Prpf39, Cblc, C1h16orf54, Zbtb43, Ascc3, Arl6, Daam1, Larp4, Gbp3, Cryz, Map7, Fam169a, Abca8, Gk,
Col5a3, Npepps, Septin3, Ube2d2b, Proser1, Aebp2, Xpo6, Mtch2, Knstrn, Ppp1r10, Sesn3, Wars1, Cep89, Pard6b, Ciz1, Agpat3, Mcur1, Smchd1, Cdadc1, Ski, Dusp7, Hoxb3, Aldh16a1, Esr1, Litaf,
Tbc1d2b, RT1-CE16, Tram1, Taf1c, Clec4f, Ctsb, Zc3h7a, Prrc1, Tcf3, Mtpap, Zfp438, Stpg2, Ptprd, Tg, Ppp2r3b, Mosmo, Spag17, Dgkz, Nek11, Foxk2, Tmem205, Tnks2, Il17re, Amdhd1, Pank2,
Pknox2, Ubr5, Psmd5, Ptk7, Ell3, Tmem259, Ctnnbl1, Poglut2, Crppa, Megf6, Tut1, Slc36a4, Zdhhc13, Tulp3, Tle3, Trip13, Nat1, Mapkapk5, Eps8l1, Tnfrsf1a, Eda2r, Plcd1, Tle4, Ppp1r7, Sppl3,
Lmnb1, Adck5, Stn1, Robo1, Farsb, Nmt1, Fscn3, Nup88, Erap1, Ankrd13a, Pold3, Rbm34, Tmpo, Arel1, Dtx3l, Actr10, Ptk2b, Atg2a, Hey2, Aoc2-ps1, Chd4, Pdia3, Zzz3, Tradd, Igfn1,
Zc3h13, Prkacb, Cd99, Zbtb34, Polr3g, Pnldc1, Smc2, Zc3hav1, Tial1, Ppp6r1, Ttyh3, Cic, Tbck, Ighmbp2, Cand1, Tfec, Idi1, Nckap5l, Tspo2, Prkar2b, Elac2, Nlrp14, Zcchc7, Vezf1, Jak1,
Chrnb2, Eml6, Tmem161a, Timm21, Slc7a7, Spryd3, Supt5h, Nup42, Garnl3, Shcbp1, Zdhhc11, Ccdc9b, Mapk13, Pdcd10, Focad, Zfp292, Fmn2, Zbtb11, Fam53b, Fbh1, Ube2j2, Greb1l, Capns1, Cntrl, Usp13,
Trip12, Secisbp2l, Gpatch2, Slc5a10, Kif24, Khdc4, Tmem263, Taf8, Nrn1l, Pgbd1, Rps6ka3, Eprs1, Nudt19, Slc7a6, Csmd1, Rbm19, Aggf1, Med24, Cct3, Mff, Eif4h, Cdca2, Abtb1, Impdh1, Tasp1,
Tex14, Tbc1d9b, Smc1a, Gtf3c5, Rpl35, Orc1, Sarnp, Uggt1, Thoc2, Rab11fip1, Nudt7, Bckdhb, Ccndbp1, Arhgef12, Aspg, Slamf6, Kpna4, Gpr68, Hltf, Map4k5, Slc25a24, Fhad1, Arfgef1, Mapk8ip3, Guk1,
Fam111a, Ptprh, Cdh26, Itga8, Cep57, Ubr7, Acap2, Gga1, Clec3a, Adamts3, Atxn2, Clasp1, Pex19, Tiam2, Tmcc2, Dpy19l1, Slc30a7, Tlr2, Dtnbp1, Ralb, Parn, Lyplal1, Acsbg1, Stoml1, Ewsr1,
Ttc23, Csde1, Entpd8, Hsd11b2, Kif3a, Myo6, Arhgef2, Mtmr6, Tsga10, Mib2, Kcnmb4, Cxhxorf58, Parp9, Vgll3, Hus1, Tmem92, Nedd4, Ankrd11, Tom1l1, Xylt2, Il15ra, Plppr3, Pip5k1b, Trim5, Elavl1,
Nsl1, Zscan12, Smcp, Srbd1, Bach1, Eif2ak4, Rft1, Elmod1, Slc26a2, Epsti1, Ireb2, Dmtf1, Upf2, Pde1b, Cd7, Zfp512, Mtch1, Mxi1, Mink1, Traf5, Rpusd3, Pnpla6, Tmbim4, Nagpa, Adgrl3,
Cstf3, Blzf1, Ppwd1, Padi6, Grin3b, Dgkg, Greb1, Ciao2b, Astl, Bdp1, Huwe1, Vps35, Etv3, Bicc1, Ksr2, Crcp, Klhl18, Pik3r1, Snrpd1, Ubash3b, Rabepk, Ddrgk1, Myh9, Papss2, Rpa2,
Ctps1, Kndc1, Apbb2, LOC103691076, Ccnyl1, Atg13, Vcl, Dlgap5, Sestd1, Fbn1, Stag2, Rnf222, Dars1, Nfrkb, Dmc1, Sphk2, C11h3orf70, C5, Ino80, Lrsam1, Sla2, Cenpe, Prdx3, Syne2, Svbp,
Abcf3, Rad18, Kctd3, Zbtb40, Myh10, Gnpda1, Gne, Dppa4, Ddx59, Rtcb, Fer1l5, Pafah2, Vwa5b1, Piwil2, Efhc2, Npnt, Npm2, Fndc1, Adcy8, Rfc1, Ntaq1, Mfsd12, Ktn1, Bnip5, Lime1,
Rnf144a, Ankrd44, Slc16a4, Zfp764, Cdc40, Spata20, Tns3, Cep250, Oser1, Slco5a1, Zbtb16, Tra2b, Aatk, Zscan26, Adgrg1, Clec2d, Zfand5, Calb2, Zbtb35, Cdk5r1, Sgms1, Rfng, Mnd1, Brd1, Hsd17b12,
Pdzd2, Slc43a1, Mylk, Ltv1, Adgrf3, Ccnd3, Stx3, Arhgef28, Mfhas1, Emc8, Fbxl16, Ppp2r5a, Ulk3, Sppl2a, Herc2, Bambi, Itsn2, Afg2b, Irak3, Tamm41, Kmt2d, Rnf157, Mettl14, Isoc1, Pilral1,
Rbm25, Strada, H6pd, Inka2, Patj, Nlrx1, Lrrk2, Ptgr2, Champ1, Tbxa2r, Hgs, Dram1, Ercc8, Naxd, Unc13c, Miat, Sel1l, Evi5l, Tfb2m, Efcab14, Hpf1, Faf2, Syf2, Mst1, Gxylt1,
Dnah6, Fndc3a, Srpra, Gpr107, Dgkh, St8sia1, Dmd, Ufm1, Itm2a, Cdh10, Plcl2, Scyl3, Mrpl39, Sec23a, Rtf1, Cd3g, Usp19, Nell2, Gcc2, Pnpla2, Prkaa2, Pcna, Hsp90ab1, Smad2, Ifnar1,
Tmem232, Serpini2, Rnf2, Efcab7, Nfyc, Parp8, Morn3, R3hdm1, Cacna2d3, Fn3krp, Fdft1, C5h9orf152, Plpbp, Hamp, Nom1, Atg4c, Ganc, Rassf3, Tox4, Upb1, Ranbp1, Tspan4, Myo15b, Piezo2, Mad1l1,
Epha1, Zc4h2, Atad3a, Dcun1d5, Bag6, Zfp804a, Lipi, Osbpl7, Ereg, Dus3l, Plxnb2, Pth2r, Jph3, Eya4, Tor1aip2, Cth, Frem3, Zfp449, Mis18bp1, Triobp, Tbl1xr1, Spopl, Tiparp, Ccdc120, Tex264,
Atxn3, Diaph2, Bcor, C15h14orf93, Psen2, Hagh, Ccdc186, Mob1b, Glrx, Gabbr1, Mppe1, Map3k8, Atosa, Mcm9, Rac1, Ssr1, Cradd, Fez1, Rap1gds1, Atp11b, RT1-Ha, Samd4a, Agl, Inpp5k, Atp2b4,
Chn1, Rnf121, Nlrc3, Nedd4l, Kif13b, Sptb, Pofut1, Sh3rf1, Urb2, Ddx43, Klf10, Ppp4c, Sugt1, Gpatch8, Tk2, Smco4, Tsc22d3, Ago2, Brd10, Tdrd9, Ncoa3, Ncoa1, Ryk, Wrn, Lcn1,
Gsk3b, Aatf, Spag5, Abat, Barx2, Tube1, Acadvl, Fbrsl1, Usp15, Ube2d3, Tiprl, Cd47, Dennd5b, Znf568l-ps1, Ephx4, Elovl5, Vps41, Ppp1r15a, Celf5, Nvl, Pabpc1, Gpr180, Rbm22, Cyp2e1, St8sia6,
Eml3, Arfip1, Grik1, Zxdc, Rif1, Rpl12, Smyd3, Cr2, Ube2h, Cyp4f39, Cyp4f18, Ankrd16, Dnah2, Bcas3, Zfp11, Rufy3, Rasal2, Bcl2l12, Rev3l, Itgb7, Brca2, Vps52, Kiaa2012, Akr1e2, Opn5,
Psma1, Allc, Susd6, Vac14, Trmt6, Tacc1, Map3k6, Sipa1l1, Cecr2, Usp36, Atad2b, Manba, Kctd2, Slc7a2, Ctdsp2, Calu, Dclk2, Rnf145, Phtf1, Nip7, Kctd15, Qrsl1, Plxna4, Rab2b, Pkd1l1,
Ano9, Lrrc42, Cd4, Naa16, Cd180, Dock1, Rps6ka5, Grk1, Mmp2, Htr1f, Zdbf2, Ift52, Trappc13, Zfpm1, Hnrnpa3, Tars1, Plk3, Fbxl12, Ltbp3, Hspa8, Clhc1, Nemf, Mak, Aplf, Zfp524,
Vgll1, Rogdi, Zfp414, Pip4k2a, Slc25a43, Pkn2, Sh2d4a, Plxna2, Prok2, Ppargc1a, Lrrfip1, Cap1, Xylt1, Relb, Ccdc81, Slc35a5, Rpl32, Cadm3, Srebf1, Prr5, Ark2n, Ganab, Rnf4, Snf8, Col4a4,
Mcm10, Ino80e, Hmga2, Plxnd1, Kdm5a, Ipo8, Lrrc2, Phtf2, Tspyl2, Plek, Tmem268, Rxrb, Dhx32, Wdr3, Rnh1, Slc38a10, Evc2, Wnt16, Fus, Telo2, Marveld2, Tmco6, Cnep1r1, Iws1, Rpgrip1,
Bag4, Gtf3c3, Cdhr2, Knl1, Tfip11, Tom1l2, Fmnl2, Znf235, Myh15, Bbs5, Cbln2, Abr, Clcn7, Ankdd1a, Prep, Nup188, Qpct, Cdc45, Spsb4, Cad, Ajuba, Babam2, Rnf20, Alcam, Fam149b1,
Ndfip1, Trappc8, Tpmt, Ca13, Appl2, Tspoap1, Sec24c, Prdm10, Ccdc78, Fam117b, Slc35d3, Fto, Ankmy1, Ebp, Nr2c1, Atp8b2, Rad17, Med15, Smc1b, Dynlrb1, Ankrd12, Dner, Psmd6, Rab31, Gdpd4,
Rcor3, Ncln, Adsl, Sptbn5, Arap2, Ano6, Icam2, Sqstm1, Tep1, Cimap1a, Nfatc1, Dhx9, Dpp8, Cped1, Gpr155, Cd38, Pitpnm1, Acin1, Rnft1, Apol2, Thsd4, Astn2, Herc3, Ccdc134, Tbrg1,
Pigu, Trim45, Prg4, Rbbp6, Daxx, Slc22a16, Vps50, Ildr2, Atg7, Tmem131l, Pglyrp1, Actb, Adgrg5, Mob3b, Kdm3b, Ech1, Zfp648, Mboat2, Cacna1i, Vps26a, Snx25, Apobec2, Mcts1, Gk5, Ccser2,
Rrbp1, Atp2a2, Mapk7, Dlg2, Phf7, Hepacam2, Ndufab1, Slc9b1, Adgb, Phactr2, Majin, Angpt1, Ppt1, Tlk1, Ralgapb, Sntg1, Cd276, Tmub2, Arhgef3, Lrch1, Hhla1, Gabrr2, Rbm33, Mov10, Sycp2,
Pde7b, Cacna2d1, Ppp1ca, Pcnt, Ppp1cb, Kif6, Zer1, Inpp5e, Rhoh, Ints6l, Cenph, Elk1, Muc20, Nfe2l1, Acox3, Aldh18a1, Intu, Baz1a, Lgals3bp, Vav1, Rassf2, Jazf1, Itprid1, Mcm3ap, Rom1,
Tmem200a, Robo4, Dnaaf9, Zfp646, Lat2, Uhrf1, Atp10b, Sorl1, Col24a1, Ago1, Caap1, Pum3, Ubxn6, Kiaa0319l, Got1, Chek1, Tbcd, Mrpl20, Tmem67, Anapc7, Fcnb, Ccr8, Ccnh, Add1, Spop,
Necab1, Zmym1, Myd88, Gbe1, Nucleolin, Tmprss13, Creld1, Aifm2, Itpr3, Taf15, Hdlbp, Akap10, Usp20, Nfia, Erbb4, Pdzd9, Ajap1, Mprip, Pdcd6ip, Ppfia2, Atp9a, Stt3b, Trim23, Abl2, Rgma,
Psmd14, Naalad2, Hivep2, Tmem106c, Rsph4a, Rbck1, Cpd, Vsig10l, Ncoa4, Cep350, B3glct, Dnaaf5, Ncan, Lyst, Prr11, Prkag2, Tmem218, Sec63, Elane, Rp1l1, Gpsm2, Baz1b, Mtres1, Vta1, Rabep1,
Tbc1d15, Rrm2b, Gcn1, Ccdc47, Ccdc85a, Dennd5a, Tmem150b, Atr, Tsr3, Agps, Chrac1, Rptor, Zfc3h1, Sbno2, Frmd4b, Hfm1, Ppm1k, Fdx1, Klc1, Dync2h1, Ptpn13, Nr1h2, Chd8, Ywhae, Ttc21a,
Eef1d, Tmem170b, Adarb2, Txlna, Adam10, Cfap70, Topbp1, Ccdc88a, C9h2orf69, Ip6k2, Crispld1, Eps15, Srm, C5h9orf43, Eml2, Sgpp1, Dek, Rlf, Ube3d, Stk38, Mdga2, Med13l, Lrch4, Xiap, Nxpe3,
Pi4kb, Dclre1a, Styk1, Coro1c, Cpne2, Notch2, Sorcs1, Nrdc, Ranbp17, Cmklr1, Snx17, Qtman, Paics, Plk2, Alms1, Tk1, Ddx4, Cdk17, Eif3d, Ubap1, Gch1, Lnpep, Nap1l4, Serac1, Pou2af1,
Phip, Atxn1, Pdzd7, Abhd10, Mapk8, Sec24b, Gfod2, Kyat3, Edf1, Wnt7a, Mageb3, Fut8, Kcmf1, Rabgap1, Zap70, H1f8, Gkap1, Muc4, Lpcat2, Ntrk1, Krt1, Pola2, Herpud1, St8sia4, Krt72,
S100a13, Ido2, Ergic3, Slc25a22, Prkdc, Pofut4, Ccdc82, LOC120103107, Dnah10, Scube1, Abt1, Hspa4l, Ing4, Ttc1, Rgp1, Pfkl, Otud4, Ifi35, Ndufs5, Tmsb4x, Usp33, Man2a2, Lrrk1, Ahr, Stxbp4,
Gyg1, Itgal, Scn3b, Nipsnap2, Upf1, Spen, Drp2, Rrp12, Pold1, Slc14a1, Fpgs, Dhx35, Ctdspl2, Kif26a, Rgsl1, Ankrd13b, Dnhd1, Trip4, Pank4, Sts, Tcp11l2, Dip2b, Tecpr2, Ubfd1, Zfp770,
Ssx2ip, Copa, Neil3, Tll2, Fhip2a, Gmds, Bltp3a, Dusp11, Ark2c, Slc15a2, Skap1, Grin2c, Ildr1, Adck1, Ubxn2a, Zfyve9, Pmepa1, Cmpk2, Slc45a1, Arfgap3, Zkscan3, Elp3, Sipa1l3, Cyp4f1, Ncs1,
Ptgis, Tnpo2, Wars2, Nol9, Prpf18, Nup133, Plcxd1, Styx, Pusl1, Ceacam4, Gclc, Vstm4, Zscan29-ps1, Pcsk7, Eif1ad, Gars1, Lin9, Nup210, Xrcc5, Arhgap23, Nipsnap1, Mtss1, Tmem214, Slc4a10, Fhip1b,
Foxn3, Adgrg2, Ap1g1, Iqsec2, Anapc5, Clasrp, Gdap2, Gpr61, Cyth2, Tfap4, Cdk12, Mei1, Spidr, Cyfip1, Zfp57, Bnip1, Tmem126b, Serbp1, Stx2, Nckipsd, Atg10, Armcx4, Thbs1, Frmd5, Rag1,
Vps36, Sirt1, Czib, Mettl25, Gnai3, Slc25a19, Cwf19l2, Fzd5, Gtf2a1, Cnot6, Upf3b, Bltp1, Noa1, Ppp1r21, Uvssa, Tent4b, Traf7, Zfp867, Dcbld2, Fam234a, Arhgap6, Arrdc3, Sh3bp5l, Usp7, Gcnt1,
Bms1, Cdh24, Zfp846, Acsl4, Gtf2f2, C13h2orf76, Gatb, Adgre1, Wdpcp, Nfic, Frmd3, Mrtfb, Nusap1, Cdc42bpa, Tcp11, Aebp1, Kcnh7, Eml4, Agfg1, Il1b, Pkd1l3, Epb41l2, Ankrd13c, Ttc3, Serp1,
Rara, Glipr1, Tslig2, Plscr1, Wdsub1, Myo7b, Saal1, Odad2, Mvb12b, Slc35f6, Prrc2b, Gins1, Stab1, Cdc73, Fam174b, Lpar4, Actn2, Slc18b1, Fndc7, Pgap6, Dlc1, Slc11a1, Agpat5, Arhgap10, Kiaa1549,
Syngr2, Slc44a3, Uimc1, Hsd17b7, Bmf, Fnip2, Mphosph6, Phf8, Adra1d, Cd83, Isoc2a, Kif11, Naa10, Map3k4, Enthd1, Dgkq, Shox1, Actl6a, Acer3, Cep78, Nt5e, Golt1b, Mto1, Tomm40l, Filip1,
Aff2, Poln, Cpox, Bod1, Manea, Dlg5, Tekt2, Il3ra, Tmem41a, Mta3, Ripk1, Rgs14, Wdr7, Lmf2, Pgs1, Rrp9, Lrrc23, Os9, Rspry1, Ubxn11, Spag9, Nt5dc1, Flad1, Jmy, Atp6v0b,
Mef2c, Rnf169, Kiaa0825, Setx, Wdr35, Git2, Spats2l, Mill2, Cwc15, Eya3, Dym, Tbxas1, Pygb, Parvb, Fes, Smc3, Vmo1, Heg1, Fam20c, Polr2f, Aurkb, Cdc42bpg, Mmp16, Golm2, Dnajc15,
Cpeb4, Cdhr5, Zfp347, Siral2, Txndc11, Trim24, Akt3, Smim20, Ints9, Alox5ap, Cog1, Ltf, Btbd2, Slc27a3, Zfp2, Tmem63a, Ywhaz, Hormad1, Igf2bp3, Cdyl, Herc1, Rab3ip, Ddx27, Zfp575, Unc13d,
Mapk8ip2, Pafah1b1, Med14, Arhgef17, Pgm2l1, Atg12, Emilin2, Gbp1, Pdpr, Yrdc, Ncapd2, Slc30a5, Kif20a, Ccdc163, Numb, Eif4g1, Mars1, Kat8, Tjp1, Xxylt1, Stxbp5, Magi1, Daglb, Mvp, Sidt2,
Smim22, Sec31a, Cmtm2b, Zfp212, Actr6, Edc3, Plekhh2, Cpa4, Stoml3, Gucy1a1, Hopx, Rab34, Hat1, Taf1, Mro, Erp27, RT1-Db1, Aftph, Gns, Kif22, Top2a, Srrd, Hmgxb3, Cep120, Mcph1,
Mef2a, Urb1, Slc24a3, Dlg4, Ccdc191, Ankrd31, Tmem68, Meg3, Xrn1, Itsn1, Pomt2, Prb1, Dgcr8, Garin5b, Snapc1, Kpna6, Maml1, Plcg1, Usf3, Odaph, Gpr35, Mc2r, Usp45, Rrp1, Acacb,
Apc, Rcbtb1, Pde4dip, Apold1, Atg2b, Eloc, Kif21a, Hk2, Snx29, Rbm28, Rusc2, Ndufb4, Ncapg2, Actrt3, Tatdn2, Papolg, Ddx49, Ppef2, Psmb8, Atrx, Plxnb1, Dctn5, Mpp7, Terb2, Meltf,
Cnst, Def8, Dzank1, Tbc1d16, Atp1b2, Svopl, Arih2, Syt11, Lypd4, P3h4, Samd15, Cep85l, Seh1l, Atrnl1, Mlx, Ints8, Cryzl1, Vps13c, Rbm26, Ilf3, Med12, Ltbp1, Snrpc, Grb10, Kiaa1614,
Chn2, Ppp1r3b, Smu1, Egln1, Kif14, Irak4, Scn3a, Scrib, Map3k19, Bmp1, Afg1l, Ptpn2, Tln2, Zfp407, Tnfrsf1b, Eno1, Ppp2r5b, Dhx38, Arhgef7, Galk2, Kdm4a, Agbl5, Recql, Psma4, Tex2,
Uqcr11, Iars2, Ube2g2, Dgcr2, Ank3, Igbp1, Trpc4ap, Agtpbp1, Tnfrsf9, Agmat, Zfyve1, Eaf1, Cd226, Col6a5, Nacc2, Extl3, Nup155, Abcg1, Fbxo25, Cd151, Ttc38, P2ry2, Map9, Dtnb, Gys2,
Fxyd7, Bcl3, Sertm2, Ndufb3, Clptm1, Ddx20, Il15, Kif5c, Tnpo3, Dennd11, Atg3, Gnas, Mthfd1, Cep192, Armh4, Mfap4, Reln, Rab2a, Rnase6, Mdn1, Bap1, Vars1, Mapda, Eftud2, Myo1a,
Crybg1, Gpsm1, Uso1, Atxn7, Garin1a, Zc3h6, Tma16, Cpne8, Dusp19, Stk36, Luc7l1, Gpr176, Ubn1, Galnt2, Strip1, Ccdc66, Sec14l2, Stxbp3, Zbtb6, Klf12, Agmo, Ccdc154, Ak4, Ebf3, Brf1,
Mccc2, Gm2a, Gbp4, Nomo1, Polr1e, Kidins220, Cyb5b, Ccs, Nkapd1, Eif3a, Map3k2, Trerf1, Dhx8, Paip1, Cdc25a, Banp, Cdh2, G3bp1, Exosc5, Dusp10, Slc7a11, Prtfdc1, Wdhd1, Sult2b1, Bcat1,
Spty2d1, Rps25, Syde1, Exosc7, Clasp2, Mtf2, Dop1a, Drc12, Erich6b, Mmd, Rangap1, Coq2, Prdm15, Aimp1, U2af2, Lsm14b, Dimt1, Cep152, Haus5, Rfxank, Baiap2, Stmp1, Pfkfb4, Nt5dc3, Eif3h,
Fgd2, Sprtn, Shoc1, Dcp2, Pask, Gfpt1, Myof, Slc39a10, Dpysl2, Tmem64, Actr5, Taf4b, Sfi1, Fam76b, Tysnd1, Sec24a, Bcl2l13, Entpd5, Son, Fgl1, Spta1, Patl1, Adgrg3, Rpain, Exoc6b,
Capn3, Fah, Cd109, Homer1, Tnfaip1, Marchf5, Sh3bgrl2, Slc18a2, Fcho2, Trrap, Slc17a6, Ager, Cbx4, Rgs12, Casp3, Pkhd1l1, Ttll5, Eomes, Jdp2, Rcor1, Rnpc3, Dennd4c, Smg1, Cacna2d4, Hsdl1,
Fmn1, Cyb5r1, Ift88, Bub1, Ttc27, Slc2a5, Brca1, Dpy19l4, Crybg2, Ppp4r2, Nkain2, Tapbpl, Pdcd11, Tmem266, Phldb3, Cwc22, Map2k1, Cpeb2, Palb2, Ubtd2, Nrde2, Itgb1bp1, Pola1, Tspan2, Fgd4,
Opa1, Usp24, Fsd2, Ybx3, Proca1, Qpctl, Henmt1, Hmmr, Mpzl3, Rgl2, Rsf1, Ctso, Trim14, Creld2, Neurl4, Slc12a7, Pcbd2, Atg9a, Myo1d, Cfap43, Kdm2a, Sun1, Kif26b, Sde2, Slc45a3,
Pde12, Rp2, Bace2, Rttn, Mkx, Mapk9, Map3k5, Reps2, Cstf2, Scmh1, Fryl, Bphl, Sema3f, Mthfd1l, Mapk6, Flt1, Cables1, Kif1c, Zmym2, Tp53bp2, Tle1, Ptrh2, Fchsd2, Kntc1, Pkd2,
Dao, Dhrsx, Rell1, Wdr26, Coq10b, Dhfr, Sptlc1, P2ry6, Pdlim2, Tmem135, Prkcb, Ankrd46, Tmem14c, Haus7, Gga2, Nup107, Efcab6, Rab23, Fhod3, Akr1c2, Hacd1, Tmx3, Eapp, Fbxo46, Pappa2,
Ghitm, Dctd, Serpinb13, Ntng2, Zfr, Stim2, Pfas, Polq, Usp34, Rab44, Fech, Kif18b, Zfp58, Prpf8, Cars1, Prdx5, Agfg2, Tpgs2, Ate1, Kpnb1, Dpy19l2, Bnc2, Fam193b, Clint1, Pcgf5,
Sap130, Tmem184c, Serinc5, Dhx33, Supv3l1, Med11, Dusp22, Carmil3, Mrgbp, Trim36, Uvrag, Obscn, Izumo4, Wdr47, Ube2r2, Arhgef10, Catsper2, Eed, Slc4a5, Rpl18a, Pknox1, Pcm1, Ddx18, Macc1, Xrcc4,
Sfxn1, Tnfrsf25, Ccdc172, Dync1i2, Alas1, Ilf2, Setbp1, Pop1, Stap1, Tmx4, Krt10, Pcdh17, Fcgr2b, Cd8b, Drc2, Phpt1, Bace1, Eef1akmt1, Ppp4r1, Ehbp1, Zfp90

Shown not to apply (6):
- Cyp1a1 : no association, ISO PMID:19456854
- Ephx1 : no association, ISO PMID:20731606; ISO PMID:22200898
- Ercc1 : no association, ISO PMID:20141440
- Ercc2 : no association, ISO PMID:23397959
- Gstt1 : no association, ISO PMID:9164324
- Nat2 : no association, ISO PMID:11352872

Further genes annotated to more specific terms (47):
- Akt1 (AKT serine/threonine kinase 1)
- Bcl2l10 (Bcl2-like 10)
- Birc5 (baculoviral IAP repeat-containing 5)
- Cbr3 (carbonyl reductase 3)
- Cebpe (CCAAT/enhancer binding protein epsilon)
- Cldn14 (claudin 14)
- Col6a3 (collagen type VI alpha 3 chain)
- Ctcf (CCCTC-binding factor)
- Dapk2 (death-associated protein kinase 2)
- Dcaf7 (DDB1 and CUL4 associated factor 7)
- Dhcr7 (7-dehydrocholesterol reductase)
- Dhodh (dihydroorotate dehydrogenase)
- Epor (erythropoietin receptor)
- Erbb3 (erb-b2 receptor tyrosine kinase 3)
- Gli1 (GLI family zinc finger 1)
- Gli2 (GLI family zinc finger 2)
- Gmps (guanosine monophosphate synthase)
- Hoxb9 (homeo box B9)
- Ier2 (immediate early response 2)
- Ifng (interferon gamma)
- Il17a (interleukin 17A)
- Itgb2 (integrin subunit beta 2)
- Kmt2e (lysine methyltransferase 2E)
- Lep (leptin)
- Ltc4s (leukotriene C4 synthase)
- Mdga1 (MAM domain containing glycosylphosphatidylinositol anchor 1)
- Me1 (malic enzyme 1)
- Mrtfa (myocardin related transcription factor A)
- Msh2 (mutS homolog 2)
- mt-Nd6 (NADH dehydrogenase 6, mitochondrial)
- Mtarc2 (mitochondrial amidoxime reducing component 2)
- Ncam1 (neural cell adhesion molecule 1)
- Pcf11 (PCF11 cleavage and polyadenylation factor subunit)
- Plat (plasminogen activator, tissue type)
- Pparg (peroxisome proliferator-activated receptor gamma)
- Prkar1a (protein kinase cAMP-dependent type I regulatory subunit alpha)
- Rap1gap (Rap1 GTPase-activating protein)
- Retn (resistin)
- Samd9 (sterile alpha motif domain containing 9)
- Samd9l (sterile alpha motif domain containing 9 like)
- Slc9a2 (solute carrier family 9 member A2)
- Slit2 (slit guidance ligand 2)
- Smo (smoothened, frizzled class receptor)
- Sncb (synuclein, beta)
- Thbd (thrombomodulin)
- Tmem127 (transmembrane protein 127)
- Trib3 (tribbles pseudokinase 3)

Disease: acute myeloid leukemia
A myeloid leukemia that is characterized by the rapid growth of abnormal white blood cells that accumulate in the bone marrow and interfere with the production of normal blood cells.
Identifier: DOID:9119
Synonyms: acute myeloblastic leukaemia; acute myeloblastic leukemia; acute myeloblastic leukemias; Acute Myelocytic Leukemia; Acute Myelocytic Leukemias; acute myelogenous leukaemia
Parent terms: is a myeloid leukemia
Child terms with annotated genes: acute promyelocytic leukemia (60); childhood acute myeloid leukemia (1); acute erythroid leukemia (13); acute myelomonocytic leukemia (7); acute megakaryocytic leukemia (25); acute monocytic leukemia (3); Familial Platelet Disorder with Associated Myeloid Malignancy (3); Therapy-related Acute Myeloid Leukemia (4); Familial Erythroleukemia (1); Monosomy 7 Myelodysplasia and Leukemia Syndrome (2)
